Organism: Homo sapiens
Source: miEAA, miRPathDB GO Biological process mature

microRNAs (17):
hsa-miR-130a-3p, hsa-miR-34a-5p, hsa-miR-34b-5p, hsa-miR-5587-3p, hsa-miR-146a-5p, hsa-miR-145-5p, hsa-miR-451a, hsa-miR-28-5p, hsa-miR-126-3p, hsa-miR-184, hsa-miR-324-3p, hsa-miR-214-3p, hsa-miR-21-5p, hsa-miR-200a-3p, hsa-miR-153-3p, hsa-miR-98-5p, hsa-miR-223-3p

microRNA set: mononuclear cell proliferation
